Organism: Mus musculus (genes given as human orthologs)
Source: Harmonizome dataset MPO Gene-Phenotype Associations
Set type: phenotype
Association: gene-phenotype associations from phenotyping studies of knockout mice
Measurement: association by various assays depending on phenotype

Genes (33):
- EFNB2 (ephrin B2)
- GBX2 (gastrulation brain homeobox 2)
- HOXA1 (homeobox A1)
- HIF1A (hypoxia inducible factor 1 subunit alpha)
- CAPNS1 (calpain small subunit 1)
- CHRD (chordin)
- SEMA3C (semaphorin 3C)
- FGF8 (fibroblast growth factor 8)
- OVOL2 (ovo like zinc finger 2)
- CFL1 (cofilin 1)
- SOX10 (SRY-box transcription factor 10)
- ZEB2 (zinc finger E-box binding homeobox 2)
- TBX1 (T-box transcription factor 1)
- ADAMTS20 (ADAM metallopeptidase with thrombospondin type 1 motif 20)
- RET (ret proto-oncogene)
- KIT (KIT proto-oncogene, receptor tyrosine kinase)
- ALDH1A2 (aldehyde dehydrogenase 1 family member A2)
- TCOF1 (treacle ribosome biogenesis factor 1)
- CHD7 (chromodomain helicase DNA binding protein 7)
- FOLR1 (folate receptor alpha)
- MED12 (mediator complex subunit 12)
- NRG1 (neuregulin 1)
- PDPK1 (3-phosphoinositide dependent protein kinase 1)
- PAX3 (paired box 3)
- RIPPLY3 (ripply transcriptional repressor 3)
- ERBB2 (erb-b2 receptor tyrosine kinase 2)
- EXT1 (exostosin glycosyltransferase 1)
- FOXI3 (forkhead box I3)
- FGFR1 (fibroblast growth factor receptor 1)
- JUN (Jun proto-oncogene, AP-1 transcription factor subunit)
- ERBB3 (erb-b2 receptor tyrosine kinase 3)
- PHOX2B (paired like homeobox 2B)
- EFNB1 (ephrin B1)

Gene set: abnormal neural crest cell physiology
any functional anomaly in the complex process by which multipotent neural crest progenitors acquire migratory and invasive properties, emigrate from the dorsal aspect of the neural tube, migrate along distinct pathways, and differentiate into diverse cell types (Mammalian Phenotype Ontology, MP_0012745)
Link: http://www.informatics.jax.org/searches/Phat.cgi?id=MP:0012745
